# PMC8363470-mmc3.xlsx-FigS4-All MIS-C Vs KD CoV-2--B Cells AR

Organism: Homo sapiens
Source: Enrichr library Rummagene transcription factors
Set type: gene sets mined from supplementary tables of open-access papers
Resource: https://rummagene.com/

Genes (86):
- ACTG1 (actin gamma 1)
- AGO2 (argonaute RISC catalytic component 2)
- ARPC5 (actin related protein 2/3 complex subunit 5)
- ATF7IP (activating transcription factor 7 interacting protein)
- ATP6V0E1 (ATPase H+ transporting V0 subunit e1)
- CD53 (CD53 molecule)
- CD69 (CD69 molecule)
- CD79B (CD79b molecule)
- CD82 (CD82 molecule)
- DDX3Y (DEAD-box helicase 3 Y-linked)
- EIF1 (eukaryotic translation initiation factor 1)
- EIF1AX (eukaryotic translation initiation factor 1A X-linked)
- EIF1AY (eukaryotic translation initiation factor 1A Y-linked)
- EIF2S3 (eukaryotic translation initiation factor 2 subunit gamma)
- EIF2S3B (eukaryotic translation initiation factor 2 subunit gamma B)
- EIF5A (eukaryotic translation initiation factor 5A)
- EIF5AL1 (eukaryotic translation initiation factor 5A like 1)
- FCRL3 (Fc receptor like 3)
- FCRL5 (Fc receptor like 5)
- FOS (Fos proto-oncogene, AP-1 transcription factor subunit)
- FOXP1 (forkhead box P1)
- H3-3A (H3.3 histone A)
- H3-5 (H3.5 histone)
- HBA1 (hemoglobin subunit alpha 1)
- HBA2 (hemoglobin subunit alpha 2)
- HBB (hemoglobin subunit beta)
- HBD (hemoglobin subunit delta)
- HLA-DQB1 (major histocompatibility complex, class II, DQ beta 1)
- HLA-DQB2 (major histocompatibility complex, class II, DQ beta 2)
- HLA-DRA (major histocompatibility complex, class II, DR alpha)
- HLA-DRB1 (major histocompatibility complex, class II, DR beta 1)
- HLA-DRB3 (major histocompatibility complex, class II, DR beta 3)
- HLA-DRB4 (major histocompatibility complex, class II, DR beta 4)
- HLA-DRB5 (major histocompatibility complex, class II, DR beta 5)
- HVCN1 (hydrogen voltage gated channel 1)
- IFI44L (interferon induced protein 44 like)
- IFT57 (intraflagellar transport 57)
- INPP5D (inositol polyphosphate-5-phosphatase D)
- KIAA0040 (KIAA0040)
- LDHA (lactate dehydrogenase A)
- LRRFIP1 (LRR binding FLII interacting protein 1)
- LY9 (lymphocyte antigen 9)
- MAP3K8 (mitogen-activated protein kinase kinase kinase 8)
- MBP (myelin basic protein)
- MIDN (midnolin)
- MNDA (myeloid cell nuclear differentiation antigen)
- MT-ATP6 (mitochondrially encoded ATP synthase 6)
- MT-ND3 (mitochondrially encoded NADH dehydrogenase 3)
- MT-ND4 (mitochondrially encoded NADH dehydrogenase 4)
- MX1 (MX dynamin like GTPase 1)
- MX2 (MX dynamin like GTPase 2)
- NFKBID (NFKB inhibitor delta)
- NR4A2 (nuclear receptor subfamily 4 group A member 2)
- OSBPL8 (oxysterol binding protein like 8)
- PELI1 (pellino E3 ubiquitin protein ligase 1)
- PIK3IP1 (phosphoinositide-3-kinase interacting protein 1)
- PLEKHO1 (pleckstrin homology domain containing O1)
- PMEPA1 (prostate transmembrane protein, androgen induced 1)
- PPFIBP2 (PPFIB scaffold protein 2)
- PPP1R14B (protein phosphatase 1 regulatory inhibitor subunit 14B)
- PRDM2 (PR/SET domain 2)
- PYHIN1 (pyrin and HIN domain family member 1)
- RARA (retinoic acid receptor alpha)
- RCSD1 (RCSD domain containing 1)
- RIPOR2 (RHO family interacting cell polarization regulator 2)
- RPS4X (ribosomal protein S4 X-linked)
- SC5D (sterol-C5-desaturase)
- SKIL (SKI like proto-oncogene)
- SLC2A14 (solute carrier family 2 member 14)
- SLC2A3 (solute carrier family 2 member 3)
- SPPL2B (signal peptide peptidase like 2B)
- STAT1 (signal transducer and activator of transcription 1)
- STX7 (syntaxin 7)
- TAGAP (T cell activation RhoGTPase activating protein)
- TCL1A (TCL1 family AKT coactivator A)
- TGFB1 (transforming growth factor beta 1)
- TRAF3IP3 (TRAF3 interacting protein 3)
- TRIM38 (tripartite motif containing 38)
- TSPAN33 (tetraspanin 33)
- UBALD2 (UBA like domain containing 2)
- UBC (ubiquitin C)
- USP9Y (ubiquitin specific peptidase 9 Y-linked)
- UTY (ubiquitously transcribed tetratricopeptide repeat containing, Y-linked)
- VIM (vimentin)
- XAF1 (XIAP associated factor 1)
- ZBTB16 (zinc finger and BTB domain containing 16)

Study: PMC8363470
